Gene set: 15834136-Table9
Species: Homo sapiens
Database: Harmonizome dataset GeneSigDB Published Gene Signatures
Study: PMID:15834136
Link: http://genesigdb.org/genesigdb/signaturedetail.jsp?signatureId=15834136-Table9
Set type: PubMedID
Association: gene-PubMedID associations by PubMedID of publication reporting gene signature
Measurement: association by data aggregation

Genes (9):
SMAD4, SMAD7, BAMBI, SNAI2, FST, SMAD6, TWSG1, GDF10, CER1
